# transcription coactivator activity

Organism: Sus scrofa
Source: Gene Ontology annotations
Aspect: molecular function
Evidence codes: IBA biological aspect of ancestor; IEA electronic annotation; ISS sequence or structural similarity

A transcription coregulator activity that activates or increases the transcription of specific gene sets via binding to a DNA-binding transcription factor at a specific genomic locus, either on its own or as part of a complex. Coactivators often act by altering chromatin structure and modifications. For example, one class of transcription coactivators modifies chromatin structure through covalent modification of histones. A second class remodels the conformation of chromatin in an ATP-dependent fashion. A third class modulates interactions of DNA-bound DNA-binding transcription factors with other transcription coregulators. A fourth class of coactivator activity is the bridging of a DNA-binding transcription factor to the general (basal) transcription machinery. The Mediator complex, which bridges sequence-specific DNA binding transcription factors and RNA polymerase, is also a transcription coactivator.

Genes annotated directly (6):
- HIPK2 (homeodomain interacting protein kinase 2): contributes to, IBA; IEA
- HYAL2 (hyaluronidase 2): contributes to, IEA
- MED1 (mediator complex subunit 1): enables, ISS; IEA
- NCOA1 (nuclear receptor coactivator 1): enables, IEA; IBA; ISS
- PPARGC1A (PPARG coactivator 1 alpha): enables, ISS; IBA; IEA
- WWOX (WW domain containing oxidoreductase): contributes to, IEA

Genes annotated directly: enables, IEA (101):
TRIM13, ZXDC, WDR77, KAT2B, LDB1, VGLL2, STING1, BCL9, DHX9, DAXX, RNF20, CNOT9, TRIM25, MID2, MED13L, TAF11, NCOA4, CAMTA2, MED21, GPS2, IRF4, HMGB2, WNT3A, BRCA1, ZFPM2,
TRIM21, LOC110258620, MED30, WWC1, CNOT6, BRD4, ARL2BP, PSMC3IP, TAF12, FUS, BCL3, TRIM32, NUPR1, CD274, SEPTIN3, PBXIP1, TRIM28, KAT2A, TRIM15, ARID5B, ATN1, TMF1, RBM14, POU2AF3, TOX3,
RAP2C, BCL9L, LOC100513450, USP22, GMNC, JADE1, ARRB1, BIRC2, TRIM27, BRD8, KMT2E, PUS1, ZBED1, TDRD3, PHF2, NPM1, KDM4C, NCOA6, ARID1A, CCAR1, SRCAP, BRD7, PRMT2, TRIM62, KDM1A,
SNW1, CEBPZ, TRIM14, NUP98, APEX1, TP53BP1, NPAT, AATF, MED17, RELA, THRAP3, A0A287B5T3, SMARCA4, MED14, ARGLU1, NIBAN2, KAT5, MED4, NOTCH1, ACRBP, TLE3, NOTCH4, CPAP, USP16, EDF1,
MMS19

Genes annotated directly: enables, IBA; IEA (43):
- ZMIZ1 (zinc finger MIZ-type containing 1)
- SSBP3 (single stranded DNA binding protein 3)
- MYSM1 (Myb like, SWIRM and MPN domains 1)
- YAP1 (Yes1 associated transcriptional regulator)
- HCFC1 (host cell factor C1)
- DYRK1B (dual specificity tyrosine phosphorylation regulated kinase 1B)
- TAF9 (TATA-box binding protein associated factor 9)
- MED6 (mediator complex subunit 6)
- TADA1 (transcriptional adaptor 1)
- CTNNB1 (catenin beta 1)
- CRTC3 (CREB regulated transcription coactivator 3)
- NRIP1 (nuclear receptor interacting protein 1)
- LMO2 (LIM domain only 2)
- SMARCB1 (SWI/SNF related, matrix associated, actin dependent regulator of chromatin, subfamily b, member 1)
- MED13 (mediator complex subunit 13)
- CALCOCO1 (calcium binding and coiled-coil domain 1)
- POU2AF2 (POU class 2 homeobox associating factor 2)
- ZMIZ2 (zinc finger MIZ-type containing 2)
- MTA1 (metastasis associated 1)
- TAF5L (TATA-box binding protein associated factor 5 like)
- MRTFA (myocardin related transcription factor A)
- MED16 (mediator complex subunit 16)
- MYOCD (myocardin)
- MED12 (mediator complex subunit 12)
- SUPT7L (SPT7 like, STAGA complex subunit gamma)
- TAF6L (TATA-box binding protein associated factor 6 like)
- ATXN7L3 (ataxin 7 like 3)
- NCOA7 (nuclear receptor coactivator 7)
- MED27 (mediator complex subunit 27)
- JUP (junction plakoglobin)
- PPARGC1B (PPARG coactivator 1 beta)
- RRP1B (ribosomal RNA processing 1B)
- POU2AF1 (POU class 2 homeobox associating factor 1)
- TRIP4 (thyroid hormone receptor interactor 4)
- SS18 (SS18 subunit of BAF chromatin remodeling complex)
- CITED2 (Cbp/p300 interacting transactivator with Glu/Asp rich carboxy-terminal domain 2)
- CITED1 (Cbp/p300 interacting transactivator with Glu/Asp rich carboxy-terminal domain 1)
- WWTR1 (WW domain containing transcription regulator 1)
- SERTAD2 (SERTA domain containing 2)
- DCAF6 (DDB1 and CUL4 associated factor 6)
- TRIM24 (tripartite motif containing 24)
- TADA3 (transcriptional adaptor 3)
- MRTFB (myocardin related transcription factor B)

Genes annotated directly: enables, IEA; IBA (17):
CBFB, CREBBP, ENY2, EP300, F1S1P4, MAML1, MAML2, MAML3, MYCBP, NCOA2, NCOA3, SFR1, SRA1, SUB1, TADA2A, TADA2B, WBP2

Genes annotated directly: enables, IBA (30):
CCDC124, CDCA4, CITED4, CRTC1, CRTC2, CTBP2, EFCC1, FHL5, HCFC2, JMY, KMT2C, LMO1, LMO3, LOC102167213, LPIN2, LPIN3, MED20, MTA2, MTA3, PPRC1, PYGO1, RRP1, SERTAD1, SS18L1, SSBP2,
SSBP4, TAF6, TCF20, TP53INP1, TP53INP2

Identifier: GO:0003713
Synonyms: transcription co-activator activity
Parent terms: is a transcription coregulator activity
